Organism: Homo sapiens
Source: Harmonizome dataset PFOCR Pathway Figure Associations 2023
Set type: pathway

Genes (8):
- SUV39H1 (SUV39H1 histone lysine methyltransferase)
- ABL1 (ABL proto-oncogene 1, non-receptor tyrosine kinase)
- MDM2 (MDM2 proto-oncogene)
- DHFR (dihydrofolate reductase)
- TP53 (tumor protein p53)
- SIN3A (SIN3 transcription regulator family member A)
- PCNA (proliferating cell nuclear antigen)
- CDK2 (cyclin dependent kinase 2)

Gene set: PMC3251651__F4
Novel method of transcriptional response analysis to facilitate drug repositioning for cancer therapy (Pathway Figure Optical Character Recognition, )
Study: PMC3251651
Link: https://pfocr.wikipathways.org/figures/PMC3251651__F4.html
